Pathway: Galactose Metabolism
Species: Homo sapiens
Database: SMPDB, Enrichment Map gene sets
Identifier: SMP0000043

Genes (12):
AKR1B1, B4GALT1, G6PC1, GAA, GALE, GALT, GLA, GLB1, HK1, LCT, PGM1, UGP2
